basioccipital bone
Mus musculus, Alliance of Genome Resources curated wild-type expression

Identifier: EMAPA:18705
Parent terms: is a chondrocranium bone; part of chondrocranium
Aspect: anatomical structure

Genes expressed here (262):
- Bmp6 (bone morphogenetic protein 6): (TS27, RNA in situ) PMID:17066377; (TS28, RNA in situ) PMID:17066377; 2 more
- Tgm2: (TS23, RNA in situ) PMID:21267068
- Mir763: (TS23, RNA in situ) PMID:21267068
- Kif5a: (TS23, RNA in situ) PMID:21267068
- Wwp2: (TS23, RNA in situ) PMID:21267068
- Mospd2: (TS23, RNA in situ) PMID:21267068
- Rflna: (TS23, RNA in situ) PMID:21267068
- Pdc: (TS23, RNA in situ) PMID:21267068
- Gucy1a1: (TS23, RNA in situ) PMID:21267068
- Arfgap1: (TS23, RNA in situ) PMID:21267068
- Slc26a2: (TS23, RNA in situ) PMID:21267068
- Mvk: (TS23, RNA in situ) PMID:21267068
- Tsga10ip: (TS23, RNA in situ) PMID:21267068
- Gxylt2: (TS23, RNA in situ) PMID:21267068
- Ccl27al: (TS23, RNA in situ) PMID:21267068
- Tnfrsf11b: (TS23, RNA in situ) PMID:9108485
- Nexmif: (TS23, RNA in situ) PMID:21267068
- Stard3nl: (TS23, RNA in situ) PMID:21267068
- Tspan3: (TS23, RNA in situ) PMID:21267068
- Pfkl: (TS23, RNA in situ) PMID:21267068
- Peli2: (TS23, RNA in situ) PMID:21267068
- Bhlhb9: (TS23, RNA in situ) PMID:21267068
- Dkk1: (TS23, RNA in situ) PMID:16195809
- Stat4: (TS23, RNA in situ) PMID:21267068
- Fam163b: (TS23, RNA in situ) PMID:21267068
- Upk2: (TS23, RNA in situ) PMID:21267068
- Marchf2: (TS23, RNA in situ) PMID:21267068
- Ptp4a1: (TS26, RNA in situ) PMID:10194868
- Zcchc3: (TS23, RNA in situ) PMID:21267068
- Tmc5: (TS23, RNA in situ) PMID:21267068
- Mir484: (TS23, RNA in situ) PMID:21267068
- Chrd: (TS23, RNA in situ) PMID:10767089
- Mir93: (TS23, RNA in situ) PMID:21267068
- Pop4: (TS23, RNA in situ) PMID:21267068
- H2-T22: (TS23, RNA in situ) PMID:21267068
- Col9a3: (TS23, RNA in situ) PMID:21267068
- Mir29b-1 (microRNA 29b-1): (TS23, RNA in situ) PMID:21267068
- Synpo: (TS23, RNA in situ) PMID:21267068
- Pdx1: (TS23, RNA in situ) PMID:21267068
- Podn: (TS23, RNA in situ) PMID:21267068
- Arhgap27: (TS23, RNA in situ) PMID:21267068
- Gpr19: (TS23, RNA in situ) PMID:21267068
- Tnfsf4: (TS23, RNA in situ) PMID:21267068
- Loxl3: (TS23, RNA in situ) PMID:21267068
- Ltv1: (TS23, RNA in situ) PMID:21267068
- Cnot7: (TS23, RNA in situ) PMID:21267068
- Mir29b-2: (TS23, RNA in situ) PMID:21267068
- Unc5c: (TS23, RNA in situ) PMID:21267068
- Evc2: (TS28, immunohistochemistry) PMID:27164562
- Emp3: (TS23, RNA in situ) PMID:21267068
- Arf2: (TS23, RNA in situ) PMID:21267068
- Plekhb1 (pleckstrin homology domain containing B1): (TS23, RNA in situ) PMID:21267068
- Sdc2: (TS23, RNA in situ) PMID:21267068
- Kcnmb1: (TS23, RNA in situ) PMID:21267068
- Ltbp3: (TS23, RNA in situ) PMID:21267068
- Aoc1l3: (TS23, RNA in situ) PMID:21267068
- Sgms2: (TS23, RNA in situ) PMID:21267068
- Nans: (TS23, RNA in situ) PMID:21267068
- Adipor1 (adiponectin receptor 1): (TS23, RNA in situ) PMID:15939384
- H13: (TS23, RNA in situ) PMID:24063864
- 2310057M21Rik: (TS23, RNA in situ) PMID:21267068
- Dct: (TS23, RNA in situ) PMID:21267068
- Fzr1: (TS23, RNA in situ) PMID:21267068
- Cenps: (TS23, RNA in situ) PMID:21267068
- Ssr1: (TS23, RNA in situ) PMID:21267068
- Pebp4: (TS23, RNA in situ) PMID:21267068
- Slc39a14: (TS23, RNA in situ) PMID:21267068
- Shc2: (TS23, RNA in situ) PMID:21267068
- Cspg4: (TS23, RNA in situ) PMID:21267068
- Acsbg1: (TS23, RNA in situ) PMID:21267068
- Tmem50b: (TS23, RNA in situ) PMID:21267068
- Bcl9l: (TS23, RNA in situ) PMID:21267068
- Ppib: (TS23, RNA in situ) PMID:21267068
- Gaa: (TS23, RNA in situ) PMID:21267068
- Krt27: (TS23, RNA in situ) PMID:21267068
- Mir875: (TS23, RNA in situ) PMID:21267068
- Plcg2: (TS23, RNA in situ) PMID:21267068
- Mir721: (TS23, RNA in situ) PMID:21267068
- Trps1: (TS23, RNA in situ) PMID:21267068
- Mir350: (TS23, RNA in situ) PMID:21267068
- Runx3: (TS23, RNA in situ) PMID:21267068
- Cthrc1: (TS23, RNA in situ) PMID:21267068
- Adrm1: (TS23, RNA in situ) PMID:21267068
- Dad1: (TS23, RNA in situ) PMID:21267068
- Col4a6: (TS23, RNA in situ) PMID:21267068
- Cytl1 (cytokine-like 1): (TS23, RNA in situ) PMID:21267068
- Mir509: (TS23, RNA in situ) PMID:21267068
- Noa1: (TS23, RNA in situ) PMID:21267068
- Col2a1: (TS23, RNA in situ) PMID:8405667; (TS24, RNA in situ) PMID:9119111
- Pop5: (TS23, RNA in situ) PMID:21267068
- Ccn4: (TS23, RNA in situ) PMID:21267068
- Zfp553: (TS23, RNA in situ) PMID:21267068
- Cd248: (TS23, RNA in situ) PMID:21267068
- Papss2: (TS23, RNA in situ) PMID:21267068; (TS24, RNA in situ) PMID:17436279
- Thbs2 (thrombospondin 2): (TS26, immunohistochemistry) PMID:9705966
- Cd59a: (TS23, RNA in situ) PMID:21267068
- Sox9: (TS24, RNA in situ) PMID:9119111
- Ihh: (TS23, RNA in situ) PMID:9486541
- Commd9: (TS23, RNA in situ) PMID:21267068
- Pde3a: (TS23, RNA in situ) PMID:21267068
- Tgfbi: (TS23, RNA in situ) PMID:21267068
- Col19a1 (collagen, type XIX, alpha 1): (TS23, RNA in situ) PMID:21267068
- Col20a1: (TS23, RNA in situ) PMID:21267068
- Mcts2: (TS23, RNA in situ) PMID:24063864
- Gstm5: (TS23, RNA in situ) PMID:21267068
- Mir375: (TS23, RNA in situ) PMID:21267068
- Tm9sf2: (TS23, RNA in situ) PMID:21267068
- Slc34a1: (TS23, RNA in situ) PMID:21267068
- Stc1: (TS23, RNA in situ) PMID:11691643
- Apba2: (TS23, RNA in situ) PMID:21267068
- Atp6v0a2: (TS23, RNA in situ) PMID:21267068
- Bmp4: (TS28, RNA in situ) PMID:17066377
- Ebi3: (TS23, RNA in situ) PMID:21267068
- Stmn3: (TS23, RNA in situ) PMID:21267068
- Crispld1: (TS23, RNA in situ) PMID:21267068
- Pfkfb3: (TS23, RNA in situ) PMID:21267068
- Atp8b2: (TS23, RNA in situ) PMID:21267068
- Grem1: (TS23, RNA in situ) PMID:21267068
- Memo1: (TS23, knock-in reporter) PMID:26746790
- Fmod: (TS23, RNA in situ) PMID:21267068
- P4ha3: (TS23, RNA in situ) PMID:21267068
- Fkbp11: (TS23, RNA in situ) PMID:21267068
- Lars1: (TS23, RNA in situ) PMID:21267068
- Mir804: (TS23, RNA in situ) PMID:21267068
- Fzd9: (TS23, RNA in situ) PMID:21267068
- Mir540 (microRNA 540): (TS23, RNA in situ) PMID:21267068
- Zc3h18: (TS23, RNA in situ) PMID:21267068
- Scn5a (sodium channel, voltage-gated, type V, alpha): (TS23, RNA in situ) PMID:21267068
- Mir140: (TS23, RNA in situ) PMID:21267068
- Mir505: (TS23, RNA in situ) PMID:21267068
- S1pr1: (TS24, RNA in situ) PMID:9226368
- Epyc: (TS23, RNA in situ) PMID:21267068
- Mir501: (TS23, RNA in situ) PMID:21267068
- Dnajc18: (TS23, RNA in situ) PMID:21267068
- Unc5cl: (TS23, RNA in situ) PMID:21267068
- Cit: (TS23, RNA in situ) PMID:21267068
- Tnc: (TS23, RNA in situ) PMID:21267068
- Trmt10a: (TS23, RNA in situ) PMID:21267068
- Copb1: (TS23, RNA in situ) PMID:21267068
- Srprb: (TS23, RNA in situ) PMID:21267068
- Tcam1: (TS23, RNA in situ) PMID:21267068
- Fcgrt: (TS23, RNA in situ) PMID:21267068
- Vasn: (TS23, RNA in situ) PMID:21267068
- Ramp1: (TS23, RNA in situ) PMID:21267068
- C1qtnf7 (C1q and tumor necrosis factor related protein 7): (TS23, RNA in situ) PMID:21267068
- Il17rc: (TS23, RNA in situ) PMID:21267068
- Sost: (TS23, RNA in situ) PMID:14633986
- Slc22a6: (TS23, RNA in situ) PMID:21267068
- Slc35b2: (TS23, RNA in situ) PMID:21267068
- Sult1c2: (TS23, RNA in situ) PMID:21267068
- Bmp5: (TS27, RNA in situ) PMID:17066377; (TS28, RNA in situ) PMID:17066377
- Tnfaip1: (TS23, RNA in situ) PMID:21267068
- Cebpz: (TS23, RNA in situ) PMID:21267068
- Bmp3: (TS27, RNA in situ) PMID:17066377; (TS28, RNA in situ) PMID:17066377; 1 more
- Foxi1: (TS23, RNA in situ) PMID:21267068
- Ing4 (inhibitor of growth family, member 4): (TS23, RNA in situ) PMID:21267068
- Gpx3: (TS24, RNA in situ) PMID:9508085
- Cfap119: (TS23, RNA in situ) PMID:21267068
- Foxp1: (TS23, RNA in situ) PMID:21267068
- Ttc16: (TS23, RNA in situ) PMID:21267068
- Tmc3: (TS23, RNA in situ) PMID:21267068
- Mdfi (MyoD family inhibitor): (TS23, RNA in situ) PMID:21267068
- Col8a1: (TS23, RNA in situ) PMID:21267068
- Clint1: (TS23, RNA in situ) PMID:21267068
- Npr2: (TS23, RNA in situ) PMID:21267068
- Hpse: (TS23, RNA in situ) PMID:21267068
- Cdkn3: (TS23, RNA in situ) PMID:21267068
- Deaf1: (TS23, RNA in situ) PMID:21267068
- Fancc: (TS24, RNA in situ) PMID:8789444
- Fgfrl1: (TS23, RNA in situ) PMID:21267068
- Mgat2: (TS23, RNA in situ) PMID:21267068
- Trip10: (TS23, RNA in situ) PMID:21267068
- 1810055G02Rik: (TS23, RNA in situ) PMID:21267068
- Foxp4: (TS23, RNA in situ) PMID:21267068
- Cd36: (TS23, RNA in situ) PMID:21267068
- Trpv4: (TS23, RNA in situ) PMID:21267068
- Acot6: (TS23, RNA in situ) PMID:21267068
- Pcdhga12: (TS23, RNA in situ) PMID:21267068
- Itga10: (TS23, RNA in situ) PMID:21267068
- Zc3h7a: (TS23, RNA in situ) PMID:21267068
- Pdzrn4 (PDZ domain containing RING finger 4): (TS23, RNA in situ) PMID:21267068
- Hck: (TS23, RNA in situ) PMID:21267068
- Pik3c3: (TS23, RNA in situ) PMID:21267068
- Crygd: (TS23, RNA in situ) PMID:21267068
- Srebf1: (TS23, RNA in situ) PMID:21267068
- Bmp2: (TS24, RNA in situ) PMID:17066377; (TS28, RNA in situ) PMID:17066377; 1 more
- Mir34c: (TS23, RNA in situ) PMID:21267068
- Zfp469: (TS23, RNA in situ) PMID:21267068
- Colec12: (TS23, RNA in situ) PMID:21267068
- Tnfsf12: (TS23, RNA in situ) PMID:21267068
- Haus4: (TS23, RNA in situ) PMID:21267068
- Zfp932: (TS23, RNA in situ) PMID:21267068
- U2af1: (TS23, RNA in situ) PMID:21267068
- Mir29c: (TS23, RNA in situ) PMID:21267068
- Tmc1: (TS23, RNA in situ) PMID:21267068
- Clca3a1: (TS23, RNA in situ) PMID:21267068
- Mettl22: (TS23, RNA in situ) PMID:21267068
- Rheb: (TS23, RNA in situ) PMID:21267068
- Arhgap12: (TS23, RNA in situ) PMID:21267068
- Angptl2: (TS23, RNA in situ) PMID:21267068
- E330013P04Rik: (TS23, RNA in situ) PMID:21267068
- Ccl27a: (TS23, RNA in situ) PMID:21267068
- Runx2: (TS23, RNA in situ) PMID:21267068; (TS24, RNA in situ) PMID:9182762
- Unc5a: (TS23, RNA in situ) PMID:21267068
- Kank1: (TS23, RNA in situ) PMID:21267068
- Matn1: (TS23, RNA in situ) PMID:21267068
- Bmpr1b (bone morphogenetic protein receptor, type 1B): (TS23, RNA in situ) PMID:7750489
- Cadps2: (TS23, RNA in situ) PMID:21267068
- Mir770: (TS23, RNA in situ) PMID:21267068
- Fam174b: (TS23, RNA in situ) PMID:21267068
- Mapk8ip2: (TS23, RNA in situ) PMID:21267068
- Smad9: (TS24, knock-in reporter) PMID:16765933
- Fbln2: (TS23, RNA in situ) PMID:21267068
- Ltbp2: (TS23, RNA in situ) PMID:21267068
- Klk7 (kallikrein related-peptidase 7 (chymotryptic, stratum corneum)): (TS23, RNA in situ) PMID:21267068
- Prcp: (TS23, RNA in situ) PMID:21267068
- Ubxn10: (TS23, RNA in situ) PMID:21267068
- Col10a1: (TS23, RNA in situ) PMID:21267068
- Serpine2: (TS24, RNA in situ) PMID:8306878
- Mir503: (TS23, RNA in situ) PMID:21267068
- Klf9: (TS23, RNA in situ) PMID:21267068
- Mst1r: (TS24, RNA in situ) PMID:8545120
- Stk35 (serine/threonine kinase 35): (TS23, RNA in situ) PMID:21267068
- Rit1 (Ras-like without CAAX 1): (TS23, RNA in situ) PMID:21267068
- Tmem25: (TS23, RNA in situ) PMID:21267068
- Gpa33: (TS23, RNA in situ) PMID:21267068
- Ccn2: (TS23, RNA in situ) PMID:21267068
- Actrt2: (TS23, RNA in situ) PMID:21267068
- Gprin1: (TS23, RNA in situ) PMID:21267068
- Cops7b: (TS23, RNA in situ) PMID:21267068
- Tgfa: (TS23, RNA in situ) PMID:21267068
- Ank: (TS23, RNA in situ) PMID:12056852
- Mia: (TS23, RNA in situ) PMID:21267068
- Tmsb15l: (TS23, RNA in situ) PMID:21267068
- Itpr3: (TS23, RNA in situ) PMID:21267068
- Ptch1: (TS23, RNA in situ) PMID:21267068
- Caly: (TS23, RNA in situ) PMID:21267068
- Fbln7: (TS23, RNA in situ) PMID:21267068
- Angptl1: (TS23, RNA in situ) PMID:21267068
- Cadm2: (TS23, RNA in situ) PMID:21267068
- Cd44: (TS23, RNA in situ) PMID:21267068
- Runx1: (TS23, RNA in situ) PMID:21267068
- Nrf1 (nuclear respiratory factor 1): (TS23, RNA in situ) PMID:21267068
- Chad: (TS23, RNA in situ) PMID:21267068
- Pde1b: (TS23, RNA in situ) PMID:21267068
- Frmd8: (TS23, RNA in situ) PMID:21267068
- Cep152: (TS23, RNA in situ) PMID:21267068
- Mir493: (TS23, RNA in situ) PMID:21267068
- Ss18l2: (TS23, RNA in situ) PMID:21267068
- Stk36: (TS23, RNA in situ) PMID:21267068
- Adipor2: (TS23, RNA in situ) PMID:15939384
- Spmip6: (TS23, RNA in situ) PMID:21267068
- C1qtnf2: (TS23, RNA in situ) PMID:21267068
- Tut7: (TS23, RNA in situ) PMID:21267068
- Brpf3: (TS23, RNA in situ) PMID:21267068
- Ets2: (TS23, RNA in situ) PMID:21267068
- Cyfip2: (TS23, RNA in situ) PMID:21267068
- Dlgap2 (DLG associated protein 2): (TS23, RNA in situ) PMID:21267068
- Mir300 (microRNA 300): (TS23, RNA in situ) PMID:21267068
- Fat2: (TS23, RNA in situ) PMID:21267068
- Vsnl1: (TS23, immunohistochemistry) PMID:22138150
- Mir34b (microRNA 34b): (TS23, RNA in situ) PMID:21267068
